GOBP_CELLULAR_RESPONSE_TO_LEPTIN_STIMULUS
Homo sapiens, MSigDB 2026.2.Hs, GO biological process

cellular response to leptin stimulus

Exact source: GO:0044320

Members (17):
CCNA2, INHBB, MKKS, FGF23, SIRT1, STAT3, CA3, FGB, BBS4, LEP, LEPR, PID1, BBS2, GCK, NR4A3, UGCG, ADIPOR1
